Malassezia sympodialis: curated Gene Ontology annotations
Source: UniProt-GOA
Evidence codes: ISS sequence or structural similarity

extracellular region (cellular component, GO:0005576)
- Q5GMY3 (GMC oxidoreductase family protein Mala s 12.0101): located in, ISS
